Disease: congenital heart disease
Species: Homo sapiens
Database: Alliance of Genome Resources disease annotations
Description: A physical disorder that is characterized by problems with the heart's structure that are present at birth.
Identifier: DOID:1682
Synonyms: congenital anomaly of cardiovascular system; congenital anomaly of heart; CONGENITAL HEART ANOMALIES; congenital heart defect; congenital heart defects; Heart Abnormalities
Parent terms: is a physical disorder; is a heart disease; is a Cardiovascular Abnormalities; is a Developmental Disease
Child terms with annotated genes: arrhythmogenic right ventricular cardiomyopathy (24); Barth syndrome (5); visceral heterotaxy (45); hydrolethalus syndrome (2); coarctation of the aorta (3); cardiofaciocutaneous syndrome (4); Simpson-Golabi-Behmel syndrome type 1 (1); Ohdo syndrome (2); Holt-Oram syndrome (2); 3MC syndrome 3 (1); dextro-looped transposition of the great arteries (10); impaired intellectual development and distinctive facial features with or without cardiac defects (1); craniofaciocardiohepatic syndrome (1); Li-Takada-Miyake syndrome (1); tricuspid atresia (1); aortic valve disease 1 (3); Larsen-like syndrome B3GAT3 type (1); Kleefstra syndrome (4); aortic valve disease 3 (1); McKusick-Kaufman syndrome (1); congenital heart defects, hamartomas of tongue, and polysyndactyly (1); cleft palate, cardiac defects, and intellectual disability (1); pancreatic hypoplasia-diabetes-congenital heart disease syndrome (1); X-linked cardiac valvular dysplasia (1); TARP syndrome (1); Frank-Ter Haar syndrome (1); Aarskog syndrome (4); CHIME syndrome (1); congenital heart defects, dysmorphic facial features, and intellectual developmental disorder (1); patent ductus arteriosus (16); Ebstein anomaly (1); Noonan syndrome with multiple lentigines (3); Marfan syndrome (26); VACTERL association (9); heart septal defect (63); long QT syndrome (28); Noonan syndrome (28); Turner syndrome (3); Wolff-Parkinson-White syndrome (6); scimitar syndrome (2); Isolated Noncompaction of the Ventricular Myocardium (18); 22q11 Deletion Syndrome (39); Congenital Heart Defects, X-Linked (1); Cardiac Valvular Dysplasia (3); Congenital Heart Defects, Multiple Types (2); Alagille syndrome (2); dextrocardia (16); hypoplastic left heart syndrome (9)
Evidence codes: IAGP association of genotype and phenotype; IDA direct assay; IEA electronic annotation; IEP expression pattern; IGI genetic interaction

Associated genes (127):
- DPY30 (dpy-30 histone methyltransferase complex regulatory subunit): implicated via orthology, IEA based on Dpy-30L1 (Dme)
- USP17L29 (ubiquitin specific peptidase 17 like family member 29): implicated via orthology, IEA based on scny (Dme)
- RNF20 (ring finger protein 20): implicated via orthology, IEA based on Bre1 (Dme)
- CRIPTO (cripto, EGF-CFC family member): implicated, IAGP PMID:19853938
- CDC34 (cell division cycle 34, ubiquitin conjugating enzyme): implicated via orthology, IEA based on CDC34 (Sce)
- RPL13 (ribosomal protein L13): implicated via orthology, IEA based on RpL13 (Dme)
- ADD1 (adducin 1): implicated, IAGP PMID:16100725
- USP17L21 (ubiquitin specific peptidase 17 like family member 21): implicated via orthology, IEA based on scny (Dme)
- MYOCD (myocardin): implicated via orthology, IEA based on Myocd (Rno)
- USP17L27 (ubiquitin specific peptidase 17 like family member 27): implicated via orthology, IEA based on scny (Dme)
- MYBPC1 (myosin binding protein C1): implicated via orthology, IEA based on MnM (Dme)
- MYH7 (myosin heavy chain 7): implicated, IAGP PMID:18159245
- SON (SON DNA and RNA binding protein): implicated via orthology, IEA based on Son (Dme)
- USP17L11 (ubiquitin specific peptidase 17 like family member 11): implicated via orthology, IEA based on scny (Dme)
- TBX1 (T-box transcription factor 1): implicated, IAGP PMID:22185286; IAGP PMID:25860641; IAGP PMID:29596833; 1 more | marker, IEP PMID:29568912
- RERE (arginine-glutamic acid dipeptide repeats): implicated, IAGP PMID:29330883; IAGP
- RBBP5 (RB binding protein 5, histone lysine methyltransferase complex subunit): implicated via orthology, IEA based on Rbbp5 (Dme)
- SMYD4 (SET and MYND domain containing 4): implicated via orthology, IEA based on smyd4 (Dre)
- USP17L7 (ubiquitin specific peptidase 17 like family member 7): implicated via orthology, IEA based on scny (Dme)
- EGR4 (early growth response 4): implicated via orthology, IEA based on egr4 (Dre)
- RNF40 (ring finger protein 40): implicated via orthology, IEA based on Bre1 (Dme)
- HCFC2 (host cell factor C2): implicated via orthology, IEA based on Hcf (Dme)
- FOXJ1 (forkhead box J1): implicated via orthology, IEA based on Foxj1 (Mmu)
- KIF1A (kinesin family member 1A): implicated via orthology, IEA based on Kif1a (Mmu)
- JAG1 (jagged canonical Notch ligand 1): implicated, IAGP PMID:12022040; IAGP
- USP17L26 (ubiquitin specific peptidase 17 like family member 26): implicated via orthology, IEA based on scny (Dme)
- RFC1 (replication factor C subunit 1): implicated, IAGP PMID:24585533
- TAB2 (TGF-beta activated kinase 1 (MAP3K7) binding protein 2): implicated, IAGP PMID:36229919; IAGP PMID:20493459; IAGP
- USP17L19 (ubiquitin specific peptidase 17 like family member 19): implicated via orthology, IEA based on scny (Dme)
- USP17L24 (ubiquitin specific peptidase 17 like family member 24): implicated via orthology, IEA based on scny (Dme)
- MEN1 (menin 1): implicated via orthology, IEA based on Mnn1 (Dme)
- PRKD1 (protein kinase D1): implicated, IAGP PMID:27479907; IAGP PMID:33919081; IAGP
- USP17L25 (ubiquitin specific peptidase 17 like family member 25): implicated via orthology, IEA based on scny (Dme)
- DNMT1 (DNA methyltransferase 1): marker via orthology, IEA based on Dnmt1 (Rno)
- IFNGR2 (interferon gamma receptor 2): implicated, IAGP PMID:33260695
- DNMT3B (DNA methyltransferase 3 beta): marker via orthology, IEA based on Dnmt3b (Rno)
- SAP130 (Sin3A associated protein 130): implicated via orthology, IEA based on Sap130 (Mmu)
- USP17L12 (ubiquitin specific peptidase 17 like family member 12): implicated via orthology, IEA based on scny (Dme)
- KMT2C (lysine methyltransferase 2C): implicated via orthology, IEA based on Lpt (Dme)
- USP17L18 (ubiquitin specific peptidase 17 like family member 18): implicated via orthology, IEA based on scny (Dme)
- TRIP11 (thyroid hormone receptor interactor 11): implicated via orthology, IEA based on trip11 (Dre)
- MYBPC3 (myosin binding protein C3): implicated via orthology, IEA based on MnM (Dme)
- TBX2 (T-box transcription factor 2): implicated, IAGP PMID:30262811 | implicated via orthology, IEA based on tbx2a (Dre), tbx2b (Dre)
- CHD7 (chromodomain helicase DNA binding protein 7): implicated via orthology, IEA based on kis (Dme)
- USP17L2 (ubiquitin specific peptidase 17 like family member 2): implicated via orthology, IEA based on scny (Dme)
- GATA6 (GATA binding protein 6): implicated, IAGP PMID:20631719; IAGP
- CMA1 (chymase 1): marker, IEP PMID:10508822
- KMT2B (lysine methyltransferase 2B): implicated via orthology, IEA based on trx (Dme)
- PDSS2 (decaprenyl diphosphate synthase subunit 2): implicated via orthology, IEA based on Pdss2 (Dme)
- UBE2B (ubiquitin conjugating enzyme E2 B): implicated via orthology, IEA based on Ubc6 (Dme)
- FABP3 (fatty acid binding protein 3): implicated via orthology, IEA based on fabp3 (Dre)
- RAD21 (RAD21 cohesin complex component): implicated via orthology, IEA based on rad21a (Dre)
- USP17L6P (ubiquitin specific peptidase 17 like family member 6, pseudogene): implicated via orthology, IEA based on scny (Dme)
- WDR5 (WD repeat domain 5): implicated via orthology, IEA based on wds (Dme)
- WDR5B (WD repeat domain 5B): implicated via orthology, IEA based on wds (Dme)
- NPHP4 (nephrocystin 4): implicated, IAGP PMID:22550138
- USP17L22 (ubiquitin specific peptidase 17 like family member 22): implicated via orthology, IEA based on scny (Dme)
- PLCB2 (phospholipase C beta 2): implicated via orthology, IEA based on plcb2 (Dre)
- ASH2L (ASH2 like, histone lysine methyltransferase complex subunit): implicated via orthology, IEA based on ash2 (Dme)
- USP17L13 (ubiquitin specific peptidase 17 like family member 13): implicated via orthology, IEA based on scny (Dme)
- GSTM1 (glutathione S-transferase mu 1): implicated, IAGP PMID:21890078
- CHD9 (chromodomain helicase DNA binding protein 9): implicated via orthology, IEA based on kis (Dme)
- NFATC1 (nuclear factor of activated T cells 1): implicated, IAGP PMID:28829497
- USP17L5 (ubiquitin specific peptidase 17 like family member 5): implicated via orthology, IEA based on scny (Dme)
- KMT2A (lysine methyltransferase 2A): implicated via orthology, IEA based on trx (Dme)
- LEFTY2 (left-right determination factor 2): implicated, IAGP PMID:25111179
- USP17L17 (ubiquitin specific peptidase 17 like family member 17): implicated via orthology, IEA based on scny (Dme)
- GPX3 (glutathione peroxidase 3): implicated, IGI PMID:26612412
- GNPTAB (N-acetylglucosamine-1-phosphate transferase subunits alpha and beta): implicated via orthology, IEA based on gnptab (Dre)
- RPS24 (ribosomal protein S24): implicated via orthology, IEA based on RpS24 (Dme)
- DNMT3A (DNA methyltransferase 3 alpha): marker via orthology, IEA based on Dnmt3a (Rno)
- MKKS (MKKS centrosomal shuttling protein): implicated, IAGP PMID:12107442
- FOXP1 (forkhead box P1): implicated, IAGP PMID:23766104
- KMT2D (lysine methyltransferase 2D): implicated via orthology, IEA based on trr (Dme)
- PBX3 (PBX homeobox 3): implicated, IAGP PMID:22426282
- CHD8 (chromodomain helicase DNA binding protein 8): implicated via orthology, IEA based on kis (Dme)
- ITPR1 (inositol 1,4,5-trisphosphate receptor type 1): implicated via orthology, IEA based on itpr1b (Dre)
- ADCY2 (adenylate cyclase 2): implicated via orthology, IEA based on adcy2a (Dre)
- HCFC1 (host cell factor C1): implicated via orthology, IEA based on Hcf (Dme)
- VEGFA (vascular endothelial growth factor A): implicated, IAGP PMID:16636650
- TBX20 (T-box transcription factor 20): marker, IEP PMID:27572266 | implicated via orthology, IEA based on H15 (Dme), mid (Dme) | implicated, IAGP PMID:25487630; IAGP PMID:27034249
- LRP2 (LDL receptor related protein 2): implicated via orthology, IEA based on mgl (Dme)
- PAXIP1 (PAX interacting protein 1): implicated via orthology, IEA based on Ptip (Dme)
- SP4 (Sp4 transcription factor): implicated, IDA PMID:15907824
- USP36 (ubiquitin specific peptidase 36): implicated via orthology, IEA based on scny (Dme)
- CHD6 (chromodomain helicase DNA binding protein 6): implicated via orthology, IEA based on kis (Dme)
- IRX1 (iroquois homeobox 1): implicated, IAGP PMID:28358424
- USP17L10 (ubiquitin specific peptidase 17 like family member 10): implicated via orthology, IEA based on scny (Dme)
- FOXH1 (forkhead box H1): implicated, IAGP PMID:32003456
- USP17L20 (ubiquitin specific peptidase 17 like family member 20): implicated via orthology, IEA based on scny (Dme)
- NAA16 (N-alpha-acetyltransferase 16, NatA auxiliary subunit): implicated via orthology, IEA based on NAT1 (Sce)
- RXRA (retinoid X receptor alpha): implicated via orthology, IEA based on Rxra (Mmu)
- RBFOX2 (RNA binding fox-1 homolog 2): implicated, IAGP PMID:26785492 | marker, IEP PMID:27670201
- AXIN2 (axin 2): implicated via orthology, IEA based on axin2 (Dre)
- USP17L8 (ubiquitin specific peptidase 17 like family member 8): implicated via orthology, IEA based on scny (Dme)
- USP17L1 (ubiquitin specific peptidase 17 like family member 1): implicated via orthology, IEA based on scny (Dme)
- USP17L28 (ubiquitin specific peptidase 17 like family member 28): implicated via orthology, IEA based on scny (Dme)
- NKX2-5 (NK2 homeobox 5): implicated via orthology, IEA based on Nkx2-5 (Mmu) | implicated, IAGP PMID:15342699; IAGP PMID:17891520; IAGP PMID:24880466; 3 more
- NONO (non-POU domain containing octamer binding): implicated, IAGP PMID:27550220
- USP17L15 (ubiquitin specific peptidase 17 like family member 15): implicated via orthology, IEA based on scny (Dme)
- UBE2G1 (ubiquitin conjugating enzyme E2 G1): implicated via orthology, IEA based on CDC34 (Sce)
- NOTCH1 (notch receptor 1): implicated, IAGP PMID:31813956
- CACNA1D (calcium voltage-gated channel subunit alpha1 D): implicated via orthology, IEA based on cacna1db (Dre)
- UBE2A (ubiquitin conjugating enzyme E2 A): implicated via orthology, IEA based on Ubc6 (Dme)
- USP17L30 (ubiquitin specific peptidase 17 like family member 30): implicated via orthology, IEA based on scny (Dme)
- USP17L4 (ubiquitin specific peptidase 17 like family member 4): implicated via orthology, IEA based on scny (Dme)
- GSTP1 (glutathione S-transferase pi 1): implicated, IGI PMID:26612412
- GDF1 (growth differentiation factor 1): implicated, IAGP PMID:23076529; IAGP PMID:26656983
- RNF41 (ring finger protein 41): implicated, IAGP PMID:27323192
- PSMD7 (proteasome 26S subunit, non-ATPase 7): implicated via orthology, IEA based on Rpn8 (Dme)
- BHMT2 (betaine--homocysteine S-methyltransferase 2): implicated, IGI PMID:26612412
- DSCAM (DS cell adhesion molecule): implicated via orthology, IEA based on Dscam (Mmu)
- NKX2-2 (NK2 homeobox 2): implicated via orthology, IEA based on tin (Dme)
- TLL1 (tolloid like 1): implicated, IAGP PMID:22883091
- ISL1 (ISL LIM homeobox 1): implicated, IAGP PMID:20520780; IAGP PMID:30390123
- UBE2R2 (ubiquitin conjugating enzyme E2 R2): implicated via orthology, IEA based on CDC34 (Sce)
- NAA15 (N-alpha-acetyltransferase 15, NatA auxiliary subunit): implicated via orthology, IEA based on NAT1 (Sce)
- GATA4 (GATA binding protein 4): marker via orthology, IEA based on Gata4 (Rno) | implicated, IAGP PMID:12845333
- USP42 (ubiquitin specific peptidase 42): implicated via orthology, IEA based on scny (Dme)
- RPL14 (ribosomal protein L14): implicated via orthology, IEA based on RpL14 (Dme)
- MYBPC2 (myosin binding protein C2): implicated via orthology, IEA based on MnM (Dme)
- WDR82 (WD repeat domain 82): implicated via orthology, IEA based on Wdr82 (Dme)
- USP17L3 (ubiquitin specific peptidase 17 like family member 3): implicated via orthology, IEA based on scny (Dme)
- NPPB (natriuretic peptide B): marker, IEP PMID:22397941
- CITED2 (Cbp/p300 interacting transactivator with ED-rich tail 2): implicated via orthology, IEA based on cited2 (Dre)
- GSTT1 (glutathione S-transferase theta 1): implicated, IAGP PMID:21890078
- HSPG2 (heparan sulfate proteoglycan 2): implicated via orthology, IEA based on trol (Dme)

Associated genes: implicated, IAGP (13):
- MYRF (myelin regulatory factor)
- PLXND1 (plexin D1)
- ADAMTS19 (ADAM metallopeptidase with thrombospondin type 1 motif 19)
- NR2F2 (nuclear receptor subfamily 2 group F member 2)
- TMEM260 (transmembrane protein 260)
- NKX2-6 (NK2 homeobox 6)
- WT1 (WT1 transcription factor)
- GATA5 (GATA binding protein 5)
- TKT (transketolase)
- SMAD2 (SMAD family member 2)
- LMNA (lamin A/C)
- ABL1 (ABL proto-oncogene 1, non-receptor tyrosine kinase)
- ECE1 (endothelin converting enzyme 1)

Shown not to apply (3):
- ISL1 : not implicated, IAGP PMID:23229290
- MTHFR (methylenetetrahydrofolate reductase)
- NKX2-5 : not implicated, IAGP PMID:23285148

Further genes annotated to more specific terms (298):
ACE, ACTA1, ACTA2, ACTB, ACTBL2, ACTC1, ACTG1, ACTG2, ACTL7A, ACTN2, ACVR2A, ACVR2B, AGT, AKAP9, ALDH1A2, ALG10B, AMOTL1, ANK2, ANKS6, AP1B1, APAF1, ARHGAP36, ARHGAP6, ARVCF, B3GAT3,
BCOR, BICC1, BMP10, BMP2, BMP4, BMP6, BMP7, BMPR1A, BMPR2, BRAF, CACNA1C, CACNA1F, CACNA1S, CALM1, CALM2, CALM3, CAV3, CBL, CC2D1A, CC2D2A, CCDC22, CCDC39, CCN1, CDC45, CDH2,
CDK13, CEP290, CFAP45, CFAP52, CFAP53, CFC1, CFC1B, CHCHD3, CHCHD6, CHD4, CHRD, CIROP, CIROZ, COLEC10, COX5A, CPLANE2, CRELD1, CRKL, CTNNA3, DAND5, DAW1, DEMA1, DES, DGCR8, DICER1,
DNAAF3, DNAH11, DNAH5, DNAI1, DNAI2, DOCK1, DPYSL5, DRC1, DSC1, DSC2, DSC3, DSG2, DSP, DTNA, DVL1, DVL1P1, DVL2, DYNC2H1, EDNRA, EHMT1, EHMT2, ENPP1, EPHB4, ESS2, EVC,
F11, FBN1, FBN2, FGD1, FGD2, FGD3, FGD4, FGF8, FKBP1A, FKBP1C, FLNA, FLT4, FN1, FOXN1, GJA1, GJA5, GLYR1, GON4L, GPC3, HAND1, HEY2, HIRA, HOXA3, HRAS, HYLS1,
IFT172, IFT74, IFT88, IGF1, IGF2, IGFALS, IGFBP3, IL6, IL6R, INVS, JUP, KAT6A, KAT6B, KCNE1, KCNE2, KCNH2, KCNH6, KCNH7, KCNJ2, KCNJ5, KCNQ1, KCNQ2, KCNQ3, KCNQ4, KCNQ5,
KIF7, KRAS, LDB3, LZTR1, MAP2K1, MAP2K2, MAP3K7, MAPK1, MATN3, MBL2, MDFIC, MED12, MED13L, MED15, MEGF8, MEIS2, MEST, MIB1, MIR320A, MKS1, MMP12, MMP14, MMP2, MMP21, MMP9,
MNS1, MRAS, MRPL15, MRPL40, MRS2, MT-ATP6, MTHFD1, MTHFR, MTRR, MUS81, MYH1, MYH11, MYH13, MYH15, MYH2, MYH3, MYH4, MYH6, MYH7B, MYH8, NDST1, NF1, NODAL, NOTCH2, NR1D2,
NRAS, NRP1, NTF3, ODAD2, ODAD3, ORMDL1, ORMDL2, ORMDL3, OSBPL1A, PCSK5, PDGFRA, PDLIM3, PHC1, PHKA2, PI4KA, PI4KAP2, PIGL, PKD1L1, PKP2, PLAT, PLD1, PLD2, PLG, POPDC1, POTEKP,
PPP1CB, PPP1R13L, PRDM16, PRDM6, PRICKLE1, PRKAG1, PRKAG2, PRKAG3, PRODH, PSME4, PTGIS, PTPN11, PTPN6, QSOX1, RAF1, RASA2, RBM10, RECQL4, RFX3, RIT1, ROBO4, RPSA, RPSA2, RRAS2, RYR2,
SALL4, SCN4B, SCN5A, SERPINE1, SH3PXD2B, SHH, SHOC2, SKI, SLC19A1, SLC25A1, SLC25A24, SLC39A8, SLIT2, SMAD3, SNAP29, SNTA1, SOS1, SOS2, SOX17, SPRED2, SRCAP, TAFAZZIN, TANGO2, TBC1D32, TBX5,
TCF21, TFAP2B, TGFB2, TGFB3, TGFBR1, TGFBR2, TIMP2, TMEM43, TMEM67, TRAPPC10, TRMT2A, TRMT2B, TXNL4A, TXNRD2, UFD1, VDR, VPS35L, WASHC5, WDPCP, YWHAE, ZFPM2, ZIC3, ZNF366
